# ST486

Organism: Homo sapiens
Source: Harmonizome dataset CCLE Cell Line Gene Expression Profiles
Set type: cell line
Association: gene-cell line associations by differential expression of gene across cell lines
Measurement: gene expression by microarray

disease: Burkitts lymphoma (Cell Line Ontology, CLO_0009143)

High expression (736):
LOC146513, ACSF3, TAS2R50, LOC283856, LOC286083, LOC145845, AFG3L1P, PPP1R2C, USP10, CASP16P, TMCO5A, TRABD, DPH3P1, UBQLN3, BTBD6, TAAR9, ZNF107, LOC286370, CEP19, LOC339298, C1QTNF9, MTMR8, MLYCD, OR5E1P, MAP3K19,
RITA1, LINC00347, DOK3, HOXD12, DAOA-AS1, REXO6P, REPIN1, LOC100130331, AHDC1, LOC283914, KARS1, SSR4P1, LOC100129620, DISC1, POLR3GL, DNAJC5G, TMEM225, LINC02873, SPDYE1, TIPARP-AS1, C16orf95, DPP8, SLC13A1, RANGRF, SIT1,
OR52A1, LOC100507250, LOC339666, SLTM, LOC643355, ASB17, NAV2-AS4, GPER1, CYP2C19, CPO, GLRX5, KRTAP9-4, OR51B6, NMBR, DMRTC2, OR12D3, DUT, OR10A3, RFX5, LINC03122, INTS14, LOC441025, TTLL13, MRPL9, PCBP1-AS1,
LOC100505932, FLJ32955, OPN5, MEIG1, EXD1, TEX26-AS1, C9orf43, TPPP2, LOC100507389, DDX54, GTSE1-DT, BNIP2, IFNA21, PPP2R5C, OR2M4, KLHL36, TAAR3P, LOC440117, PLEKHA8, ZWILCH, NRIP2, LOC339593, SPO11, HRH2, TTC23L,
LOC100507501, CLPS, BRWD1-AS1, FAM167A-AS1, CSNK1G1, TEX47, PMCHL2, LINC01565, RNF32, GHRHR, ADAT1, ING3, LINC00163, TUSC7, FAM217A, H2BC13, ACSBG2, TCF3, AMER1, DGLUCY, C9orf40, DIS3L, UVRAG-DT, HEATR9, KCNV2,
LOC100505918, STOML3, CCT6B, LOC100506302, LRRC46, ADARB1, TDP1, SF3B3, RFC3, POLD2, HMHB1, LOC100507506, GNG7, LHPP, AMELY, LOC728743, ZC3H12B, RBMY3AP, TMEM252, KLHDC4, IL38, MON1B, GJA8, GOLGA7B, HTR1E,
CCRL2, BLM, KCNA5, ZC3H18, ZNF23, DKFZp451B082, XRCC3, PRR29, LRRC18, LINC00330, VRK1, LOC100505811, SRRD, GRIN2B, FSCN3, PSMD7, RAG2, LINC02907, TAF1L, LOC401442, CTXN3, CUL1, LPA, LOC730236, RUBCNL,
MAS1L, LOC100505851, STPG4, WDR97, NME9, OTOS, CPNE2, SPATA19, LINC02912, MAP4K2, ZNF252P-AS1, SLC25A12, CUX1, TSGA10, LINC00092, INHBC, G6PC2, PCLAF, KRT82, LOC100507468, SLC25A2, GTF2A2, TFDP2, HPR, MTNR1B,
LINC00309, IL2, DBIL5P2, ZFP1, LIG4, SSBP2, ZNF717, KRTAP19-3, FAIM, SPRN, D21S2088E, LINC00305, C11orf42, GNAT2, CALML6, TOPBP1, FGF22, WFDC9, BTK, SPATA45, C16orf46, MYLK-AS1, LOC100652911, PYY2, IL17F,
LOC645188, PRSS37, TXNL4B, FAM241A, ABCD4, CCDC150, OR5L2, CDKL5, LOC653160, SMCO1, FRRS1L, GABRA6, NREP, WFIKKN2, SPMIP9, WDR62, CRHR2, PSMA8, LOC284395, FAM47C, UBN1, ARGLU1-DT, ARR3, JARID2-AS1, ATF5,
ATMIN, GRM6, BOD1L2, ADAM2, WASF1, ZNF687, CCNB2, IGLL1, CENPN, TRAV23DV6, COG4, PATL2, TAAR1, CFAP73, SNUPN, LOC286059, LOC100505870, ALDH5A1, LOC100131691, LOC100507140, LOC148709, CLEC4M, WFDC12, CLRN1-AS1, MCM6,
PI4KB, FANCI, TAAR2, BTBD1, LRBA, PRSS55, LIFR-AS1, OPRPN, LINC00486, EIF2B1, ALKBH1, LCA5L, PFKFB1, MME, KTI12, TBC1D1, TAF1C, TFDP3, KLHL6, KLRC4, LOC440704, SNAPC5, LINC00051, DBF4, ETFA,
STRBP, TEX13A, SPACA1, BANP, EMC8, LOC401134, PHYHD1, NACA2, ODF4, IFNG, LOC284661, LDLRAP1, IST1, KDM4D, RBMY2FP, CLDN17, GPC2, CDAN1, MTRFR, ZP2, TRAPPC2L, ISCA2, GLRA2, CELF6, LOC253573,
ASB16, USP29, GRM5, WDR64, ZNF273, LRRK1, AHI1-DT, PIK3AP1, MASP2, IFNL2, LOC100289495, GINS2, NPHP3-AS1, RINT1, RTN4IP1, ZNF665, MYBPH, FGF23, CDK10, LOC388692, TMEM131L, RPRD2, TIPIN, SLC5A7, LOC100131655,
ZKSCAN3, RIPPLY1, ZNF232, N4BP3, PDZD9, OR51I1, LYAR, PLAC8L1, KRTAP9-9, ZNF680, LOC100506999, MOBP, TFAP2D, BEST3, CCDC197, POLE3, MRPL16, TCL1A, NLRP8, PRDM10-DT, ADAM18, HPS4, EIF4A3, SERPINC1, LOC100130705,
ASB11, DPPA4, PRDM15, CETP, PMPCB, POLG, C4orf17, FAS-AS1, BUB1, AGGF1, C15orf40, FANCA, MEP1B, SCP2D1, LOC401324, LOC400654, CTU2, PLCL2, CHST15, TGM4, ELP5, CD72, PPBPP2, CUX2, LOC100507670,
C20orf203, NCR1, OFCC1, GPR183, LOC100506489, DNAAF1, CD38, C7orf57, OR2L1P, DBIL5P, CIB3, TARS2, LOC284294, R3HCC1L, ZNF90, OR7C1, CST9L, PWRN2, PARP16, U2AF2, RRH, COL25A1, MRGPRX1, ANP32E, LMOD2,
SETD1A, ERH, CMIP, LOC100130357, CD300LD-AS1, OR5K1, OR8B2, YLPM1, GBE1, EDDM3A, ZNF92, TOP2B, CXorf58, LOC100506974, PKDREJ, LOC100505658, ICE2, LOC100506379, KANSL1L, BRCA1, IL17A, PNLIPRP1, ANKRD26, SAMD13, EPPIN,
KATNAL2, LIPT1, LARS2, LOC100506236, XRCC2, NGLY1, ZC3H4, MYBL2, SHANK1, NIBAN3, RHOBTB2, GARIN3, CEP152, CHRNB4, PROSER3, LOC100506713, PRG4, CER1, KRTAP4-3, GRAP, S100G, MBD2, FAM169BP, THOC6, MUTYH,
GYPE, KLRB1, SLC19A4P, KRTAP11-1, MGC15885, OR10H3, CMTR2, GON7, KRTAP17-1, SPATA33, METTL21C, OR2K2, DDX19A, ZNF837, FAM221B, ATG2B, ZNF253, ZNF70, ST20, AGBL3, LOC100506107, SLC23A1, TBC1D24, PYHIN1, IFNLR1,
THAP11, EIF2B2, CA6, OR4D1, SGTA, SPINDOC, CPNE9, ARHGEF15, DYNLT2B, DLGAP2, HMCN2, GPR82, UTP3, OR1D2, TIFA, CTRC, NOBOX, METTL16, MRPL46, NLRP6, PPHLN1, GOLGA2P5, PAXIP1, GPR25, MCM8,
BMP10, HLA-DPA1, ZNF385B, TNNI1, YY1, ILKAP, LOC100507534, PRUNE1, HIRA, FAM24A, LGALS13, CBLL1, HCRT, DNAJC2, PROK1, APBB1IP, LINC00612, KCNA3, TRIM40, CEP135, NUDT6, ALOX5, ZRANB2-AS1, C20orf173, TRPM7,
PPP2R3B, ANP32A, LRTM1, OR52D1, PSMA4, LOC100505835, LRTM3, INTS15, ATP4B, IMPG1, SLIT2-IT1, LINC00427, CLEC5A, LCN8, CCDC172, TEDC1, OR10A4, MTFP1, LOC100130856, OTOF, PEX11B, PITPNM2, PPIG, SLC25A38, TAPT1,
COQ10A, ABLIM2, PSMD4, CDT1, RAD51, LINC00410, CD163, E2F8, LOC100505635, RIMS3, HEY2, PKD2L2, TEDDM1, CHAD, SPATA31E1, COX5A, ADAM7, SH2D4B, ZNF394, GGA1, MYLK3, ZBTB7C-AS2, TOE1, MTRES1, GASK1A,
FLJ38379, LOC100289361, PTH, SETDB1, SEPTIN7P2, LOC100507560, KHDC1, YEATS4, ADAMDEC1, CAMK2A, CHIT1, ADAD1, LOC100128361, PRKCG, TRPC5, GDF9, RBBP6, DLST, SNX22, TAS2R39, LOC150051, CRYGB, MBLAC1, KCNS2, GYPB,
FCRL1, PRKACG, CYSLTR2, DTX1, CPT2, HLA-DRB6, PLCG2, RALBP1, NIPA2, FOXE3, SPHKAP, HAUS5, NEIL1, IMPG2, EPCIP, GYPA, ADAMTSL5, OR2F1, THRSP, GNAZ, MEX3C, NRGN, RABGAP1L, EPCIP-AS1, ALPK1,
HSD3B2, NOP14, TREX1, FLJ35816, TAS2R1, RAD51B, SYCP1, FMO4, CCDC136, OR51M1, ZNF138, TMEM212, GOLGA6L2, NLRC5, PRR32, TEX13B, TEC, RANBP1, OR1Q1, PRRG3, ZNF775, OR2C1, HMGB4, CPXCR1, SMCO3,
TRAV10, ADAMTS9-AS1, APRT, STATH, POLH, LIPE, PAPOLB, TNFRSF13B, CECR7, FABP6, TAF3, LINC01148, IGHM, TKTL2, ADGRF3, DCST2, WDPCP, ZNF174, RIOX1, OR1J2, CD79B, MST1L, FANCD2OS, BPESC1, FXN,
CFDP1, GPR18, LOC100128164, GEN1, TLR7, LOC100507462, PAPOLA, OBP2B, NTSR2, ZNF439, MTIF2, PRB3, PCDH9, DCLK3, POLR3C, RMI1, DEFB119, CEP128, TEX12, LINC00324, PLA2G2D, C9orf78, LOC285740, SELE, ASF1B,
HEXA-AS1, PXT1, LOC100506858, PRNT, LINC00313, EPM2A, PIGB, RNF133, CYP4Z2P, ERI2, TRIM27

Low expression (186):
POGLUT1, NKRF, AKIP1, RNF2, CLDN12, CREBL2, BORCS7, DEPDC1, PKD2, GNPDA1, H1-10, ARF4, PEPD, BCL2L2, MRI1, MIGA1, GORASP1, TMEM106B, GNE, AGAP3, SH2D6, ARL4D, ATRN, C5orf15, AGK,
CTTN, PPP2CB, RNF11, CPNE3, PEX7, SCARB2, STARD3NL, ZNF777, ADNP2, SMUG1, PDIA5, NAXD, RAPGEF2, SELENOW, SPATA20, STBD1, UBB, PIGL, TOR1AIP1, ZNF226, ZSWIM6, BLVRA, HSPA1B, CDK2AP1, TNNC2,
NME4, PRPF40B, PCYOX1, TTLL6, SLC38A6, EIF2AK4, CANT1, CNNM4, SLC9D1, PRKAG2, KIAA1586, SH3RF1, TBC1D16, CEP70, CTSD, MFSD1, PLPP5, SLC39A13, TMEM59, ITGAV, LAPTM4A, LOC730101, LOC389332, MESP1, DBN1,
PLSCR1, PBDC1, STAT3, UBE2D4, MIMS2, ARHGEF40, PRRC1, PCED1A, SERINC1, SPCS1, PEDS1, ZMYND11, ATL3, LRP11, NCK2, SPHAR, GPR107, CRY1, PEX11A, TMBIM6, OCRL, KCTD3, UXS1, LACTB2, ACTN1,
SLC36A4, CTSH, BCAP31, TCEAL1, FAN1, TDRD7, ANXA4, GLIS3-AS1, SYNJ2BP, TCTN2, YPEL5, DDAH2, DUSP16, SLC25A24, ELMOD2, GORAB, INPP1, ATG9A, PTPDC1, TCEAL4, DUSP3, DMXL2, TM9SF2, ADIPOR1, TMED2,
IER3, TMEM237, RTL6, PCBD1, PLEKHA5, LAPTM4B, COL9A2, MBOAT7, MAFF, CSTB, SUSD1, NDRG1, RIOX2, TPM1, ACOT9, ATP6AP2, MYL5, ZDHHC21, MRPL33, CNIH2, ZBED8, DSTYK, FAM50A, GOLT1B, SNX17,
HNRNPLL, TLCD3A, RHOB, ARPIN, MARVELD1, ZACN, GNPDA2, CAPNS1, PIR, LMX1B, SYNJ2, MAN1B1, ZFAND3, TM9SF4, TSPAN31, EEF1AKMT3, ZBTB8A, PRXL2B, LRP6, S100A10, YWHAZ, CLDND1, ZFAND5, RAB2A, HEXB,
RAB4A, GALNT11, PAM, LOC100506082, TEAD4, EGFL7, NICOL1, JUND, SMAGP, ZDHHC9, UEVLD
